Relations of Homo sapiens ARL4C in MSigDB transcription factor motif sets, through Pathway Commons

ARL4C has its expression controlled by ALX1; CEBPG; EBF2; ELF2; EN1; ETS1; ETS2; FOXJ2; FOXO4; FOXQ1; GATA1; GFI1; HMGA1; HNF1A; HOXA4; HOXA9; HSF2; IL10; KAT2B; LEF1; MAZ; MEIS1; MYB; MYOD1; NKX2-1.
ARL4C has its expression controlled by NR3C1; PAX4; PITX2; RREB1; STAT1; STAT4; STAT5A; TCF3; TGIF1; TRAF4; ZBTB18; ZEB1.